nonsyndromic congenital nail disorder 3
Homo sapiens, Rat Genome Database disease ontology annotations

A nonsyndromic congenital nail disorder that is characterized by white discoloration of the nails.

Identifier: DOID:0080081
Synonyms: LEUKONYCHIA TOTALIS AND/OR PARTIALIS; NDNC3; PLCD1-RELATED CONDITION
Parent terms: is a autosomal dominant disease; is a autosomal recessive disease; is a nonsyndromic congenital nail disorder; is a Leukonychia Totalis
Evidence codes: IAGP association of genotype and phenotype

Genes annotated directly (1):
- PLCD1 (phospholipase C delta 1): IAGP from ClinVar; IAGP from OMIM; IAGP from ClinVar PMID:25741868; 1 more
